Term: ICD10:G939
Species: Homo sapiens
Database: DISEASES (Jensen lab), knowledge channel; confidence from 1 to 5

Genes annotated directly (2):
- PRNP (prion protein (Kanno blood group)): confidence 4, AmyCo | confidence 5, MedlinePlus
- MAPT (microtubule associated protein tau): confidence 4, AmyCo | confidence 5, MedlinePlus

Genes annotated directly: confidence 4, UniProtKB-KW (358):
TSC2, CNPY3, GABRA5, USP25, NECAP1, UGP2, AFG2B, POLR1A, SV2A, PIGP, RHOBTB2, GNAI1, CASR, RTN4IP1, UFSP2, ATP5MC3, KCNJ10, SEMA6B, PLD3, ROGDI, SNIP1, CACNA1E, HPCA, GOSR2, CUX2,
VPS11, NSRP1, ATXN10, EML1, SLC30A10, TMEM106B, ACBD5, SUMF1, KIF5A, CSNK2B, ARHGEF9, MEF2C, PPP3CA, GNAO1, CNNM2, NARS1, UFM1, TIAM1, PPFIBP1, PLA2G6, CNTN2, CPLX1, FBP2, SZT2, TNRC6A,
TRAPPC6B, ATXN7-2, KCNA2, SPTAN1, SLC1A4, SETD1B, TOR1A, POLR1C, RARS1, PRICKLE2, RNF2, ACTL6B, HDAC4, PIGS, RORB, PPP2R2B, ADSL, SGCE, ADAM22, COL6A3, PIGK, GRIN1, NAGA, EXOC8, ARSB,
P4HTM, GSX2, NEUROD2, OSGEP, MT-ND6, POLG, ZEB2, PRKCG, AARS1, KCNC1, GRM7, NSF, YIPF5, GABRB2, KCNK4, SLC35B2, RNF220, TPP1, NUP54, GUF1, PUM1, PCDH19, SEPSECS, ARSA, EIF2S3,
GABBR2, FGF13, SLC31A1, SNF8, CELF2, DMXL2, FRRS1L, RBMX, ASAH1, PLPBP, LNPK, MTOR, CACNA1B, GOT2, FGF14, KCNC2, KCND2, NAPB, VPS50, FAR1, ANO3, WDR73, PYCR2, TDP2, MT-ND4,
SETD1A, VPS41, EEF2, DIAPH1, ZNF526, KMT2B, VPS16, RAPGEF2, CLDN11, KCNH5, GLS, CAD, GAL, CIZ1, AP2M1, PIGT, EIF2AK2, AFG3L2, CPSF3, YWHAG, GRIA2, DENND5A, PAK1, VPS53, CACNA2D1,
TRAK1, MARCHF6, TPRKB, MED11, SIK1, HIKESHI, FGF12, WASF1, GABRA2, DRD5, ATP11A, SRPX2, TRPM3, KCNC3, HID1, ATP6V0A1, KCNH1, CYFIP2, RNF13, PIGU, ZNHIT3, TRAPPC10, GRIK2, CLN5, WARS2,
ADRA2B, NRROS, CHKA, ACTB, CACNA1C, DCX, CUL3, HNRNPU, ABCA2, DAGLA, TIMM50, TMEM240, CERS1, TMEM151A, TCF4, VARS1, PIGB, PIGF, ATP6V1A, GRM1, ELOVL4, DEAF1, TP53RK, PIGH, FA2H,
AIMP2, HTRA2, PSAP, NBEA, POLR3K, WDR45B, PRDM8, CDK19, ATP6AP2, ST3GAL5, GRIN2D, CACNA1D, GABRA3, PHF6, RORA, NTRK2, KCTD7, SLC7A6OS, SCN3A, KCNA4, KCNN2, MDH2, FAT2, ATIC, SARS1,
PCDH12, HCN4, SCAF4, GLUL, TUBB4A, ALG14, KCNT2, EEF1A2, STUB1, SNX14, IRF2BPL, TIMM8A, BCKDK, GON7, AGO1, SLC45A1, TRPC3, TCP1, KCND3, PIGQ, GRIN2B, GAD1, FLVCR1, HYCC1, YEATS2,
FBXO28, MAST3, TMEM63A, CACNA2D2, NKX6-2, MAL, EXOC7, SLC13A5, SLC35A2, NUP107, PI4K2A, CNP, GNAL, DOCK7, EPRS1, SLC6A1, ITPR1, IER3IP1, DALRD3, CILK1, EXT2, NACC1, ACBD6, TRAPPC2L, GRIN2A,
AP3B2, USP7, CCDC88A, ELOVL5, NR4A2, HCN2, ACER3, FITM2, VPS13A, ATXN7, PIGN, THAP11, DAB1, SCYL1, AOPEP, ST3GAL3, SUOX, TMEM163, UBA5, PACS2, PLEKHG2, FZR1, CLN8, PHF21A, MME,
LMNB2, WDR4, SLC18A2, TGM6, CNTNAP2, DHDDS, ARV1, TSPOAP1, ATP1A1, ATP2A2, TBP, KCNMA1, SYN1, CLCN3, TSC1, GALC, ARFGEF1, TUBGCP2, CACNA1G, LAGE3, ZFHX3, OXR1, BCAP31, CCDC88C, YRDC,
CPA6, DEGS1, SLC32A1, SAMD12, PNPT1, NCDN, HSPD1, BEAN1, DLL1, SLC35A3, TTBK2, SLC9A6, SHQ1, KCTD17, MT-ND1, PARS2, MTHFS, SLC1A2, PNPO, CRELD1, SLC38A3, PTPN23, MECR, CHD5, UGDH,
TMEM222, NUP133, AFG2A, SYNJ1, SLC39A14, ATP6V0C, OTUD6B, CLPB

Genes annotated directly: confidence 5, MedlinePlus (91):
- ABCD1 (ATP binding cassette subfamily D member 1)
- ADGRG1 (adhesion G protein-coupled receptor G1)
- AHI1 (Abelson helper integration site 1)
- ALG3 (ALG3 alpha-1,3- mannosyltransferase)
- APTX (aprataxin)
- ARL13B (ARF like GTPase 13B)
- ASTN2 (astrotactin 2)
- ATM (ATM serine/threonine kinase)
- B9D1 (B9 domain containing 1)
- B9D2 (B9 domain containing 2)
- C2CD3 (C2 domain containing 3 centriole elongation regulator)
- CABP4 (calcium binding protein 4)
- CARF (calcium responsive transcription factor)
- CC2D2A (coiled-coil and C2 domain containing 2A)
- CCM2 (CCM2 scaffold protein)
- CEP104 (centrosomal protein 104)
- CEP120 (centrosomal protein 120)
- CEP290 (centrosomal protein 290)
- CEP41 (centrosomal protein 41)
- CFDP1 (chromatin remodeling protein CFDP1)
- CHMP2B (charged multivesicular body protein 2B)
- COL4A1 (collagen type IV alpha 1 chain)
- CPLANE1 (ciliogenesis and planar polarity effector complex subunit 1)
- CRH (corticotropin releasing hormone)
- CSF1R (colony stimulating factor 1 receptor)
- CSPP1 (centrosome and spindle pole associated protein 1)
- DCC (DCC netrin 1 receptor)
- FOXC1 (forkhead box C1)
- FOXG1 (forkhead box G1)
- FXN (frataxin)
- GRN (granulin precursor)
- HEPACAM (hepatic and glial cell adhesion molecule)
- HPSE2 (heparanase 2 (inactive))
- IFT172 (intraflagellar transport 172)
- IGSF9B (immunoglobulin superfamily member 9B)
- INPP5E (inositol polyphosphate-5-phosphatase E)
- IRAG1 (inositol 1,4,5-triphosphate receptor associated 1)
- JRK (Jrk helix-turn-helix protein)
- KARS1 (lysyl-tRNA synthetase 1)
- KATNIP (katanin interacting protein)
- KCNA1 (potassium voltage-gated channel subfamily A member 1)
- KCNK5 (potassium two pore domain channel subfamily K member 5)
- KIAA0586 (KIAA0586)
- KIF7 (kinesin family member 7)
- KRIT1 (KRIT1 ankyrin repeat containing)
- MECP2 (methyl-CpG binding protein 2)
- MEF2D (myocyte enhancer factor 2D)
- MICAL1 (microtubule associated monooxygenase, calponin and LIM domain containing 1)
- MKS1 (MKS transition zone complex subunit 1)
- MLC1 (modulator of VRAC current 1)
- MPPED2 (metallophosphoesterase domain containing 2)
- NOTCH3 (notch receptor 3)
- NPHP1 (nephrocystin 1)
- NRP1 (neuropilin 1)
- NTN1 (netrin 1)
- OFD1 (OFD1 centriole and centriolar satellite protein)
- PDCD10 (programmed cell death 10)
- PDE6D (phosphodiesterase 6D)
- PIK3R5 (phosphoinositide-3-kinase regulatory subunit 5)
- PLCE1 (phospholipase C epsilon 1)
- POC1B (POC1 centriolar protein B)
- PRDM16 (PR/SET domain 16)
- RAD51 (RAD51 recombinase)
- RANBP2 (RAN binding protein 2)
- RNASET2 (ribonuclease T2)
- RNF213 (ring finger protein 213)
- RPGRIP1L (RPGRIP1 like)
- SACS (sacsin molecular chaperone)
- SETX (senataxin)
- SLC19A3 (solute carrier family 19 member 3)
- SLC24A3 (solute carrier family 24 member 3)
- SMARCA4 (SWI/SNF related BAF chromatin remodeling complex subunit ATPase 4)
- SMARCB1 (SWI/SNF related BAF chromatin remodeling complex subunit B1)
- SUGCT (succinyl-CoA:glutarate-CoA transferase)
- SYNE1 (spectrin repeat containing nuclear envelope protein 1)
- TCTN1 (tectonic family member 1)
- TCTN2 (tectonic family member 2)
- TCTN3 (tectonic family member 3)
- TMEM107 (transmembrane protein 107)
- TMEM138 (transmembrane protein 138)
- TMEM216 (transmembrane protein 216)
- TMEM231 (transmembrane protein 231)
- TMEM237 (transmembrane protein 237)
- TMEM67 (transmembrane protein 67)
- TTC21B (tetratricopeptide repeat domain 21B)
- TUBB2B (tubulin beta 2B class IIb)
- XRCC1 (X-ray repair cross complementing 1)
- YAP1 (Yes1 associated transcriptional regulator)
- ZIC1 (Zic family zinc finger 1)
- ZIC4 (Zic family zinc finger 4)
- ZNF423 (zinc finger protein 423)

Genes annotated directly: confidence 5, MedlinePlus | confidence 4, UniProtKB-KW (83):
AIMP1, ALDH7A1, ALG13, ARX, ASPA, ATN1, ATP1A2, ATP1A3, ATXN1, ATXN2, ATXN3, BRAT1, CACNA1A, CACNA1H, CACNB4, CDKL5, CHD2, CHRNA2, CHRNA4, CHRNB2, CLCN2, CSTB, DEPDC5, DNM1, EFHC1,
EIF2B1, EIF2B2, EIF2B3, EIF2B4, EIF2B5, EPM2A, GABRA1, GABRB1, GABRB3, GABRD, GABRG2, GCH1, GFAP, GJC2, HCN1, ITPA, KCNB1, KCNQ2, KCNQ3, KCNT1, LGI1, LMNB1, NHLRC1, NOP56, NPRL2,
NPRL3, PHACTR1, PIGA, PLCB1, PLP1, PNKD, PNKP, POLR3A, POLR3B, PRICKLE1, PRKRA, PRRT2, QARS1, RELN, SCARB2, SCN1A, SCN1B, SCN2A, SCN8A, SCN9A, SLC12A5, SLC25A22, SLC2A1, SLC6A3, SMC1A,
SPR, STX1B, STXBP1, TAF1, TBC1D24, TH, THAP1, WWOX

Genes annotated directly: confidence 4, AmyCo (9):
- C1QB (complement C1q B chain)
- YWHAZ (tyrosine 3-monooxygenase/tryptophan 5-monooxygenase activation protein zeta)
- C1QC (complement C1q C chain)
- APP (amyloid beta precursor protein)
- C1QA (complement C1q A chain)
- C3 (complement C3)
- APCS (amyloid P component, serum)
- APOE (apolipoprotein E)
- YWHAE (tyrosine 3-monooxygenase/tryptophan 5-monooxygenase activation protein epsilon)
